Disease: fibrillary astrocytoma
Species: Xenopus laevis
Database: Alliance of Genome Resources disease annotations
Description: A malignant astrocytoma that is characterized as a low grade astrocytoma and has material basis in neoplastic astrocytes.
Identifier: DOID:6726
Synonyms: fibrillary astrocytic tumors; fibrillary astrocytomas; fibrous astrocytoma
Parent terms: is a malignant astrocytoma
Evidence codes: IEA electronic annotation

Associated genes (2):
- krasl.L (KRAS proto-oncogene, GTPase like L homeolog): marker via orthology, IEA based on KRAS (Hsa)
- krasl.S (KRAS proto-oncogene, GTPase like S homeolog): marker via orthology, IEA based on KRAS (Hsa)
